Regulator (lncRNA or gene): lncRNA-FA2H-2
Species: Homo sapiens
Database: LncTarD

Negatively regulated targets (1):
- MLKL (mixed lineage kinase domain like pseudokinase): Atherosclerosis, transcriptional regulation, cell autophagy(+);inflammatory response(-); PMID 30683918
